female meiotic nuclear division
Bos taurus, Gene Ontology annotations

A cell cycle process by which the cell nucleus divides as part of a meiotic cell cycle in the female germline.

Identifier: GO:0007143
Parent terms: is a meiotic nuclear division; part of female gamete generation
Child terms with annotated genes: spindle assembly involved in female meiosis (5); female meiosis I (4); polar body extrusion after meiotic divisions (3)
Aspect: biological process
Evidence codes: IEA electronic annotation; ISS sequence or structural similarity

Genes annotated directly (4):
- MARF1 (meiosis regulator and mRNA stability factor 1): involved in, ISS
- WEE2 (WEE2 oocyte meiosis inhibiting kinase): involved in, IEA
- TOP2A (DNA topoisomerase II alpha): involved in, IEA
- RBM46 (RNA binding motif protein 46): involved in, IEA

Further genes annotated to more specific terms (11):
DCAF13, DMC1, HSF2BP, MEIOC, NDC80, ROCK1, SKA1, SKA2, SKA3, SPIRE2, WASHC5
